Organism: Danio rerio
Source: Gene Ontology annotations
Aspect: molecular function
Evidence codes: IBA biological aspect of ancestor; IEA electronic annotation

Genes annotated directly (5):
- slc24a1 (solute carrier family 24 member 1): enables, IBA
- slc24a2b (solute carrier family 24 member 2b): enables, IBA
- slc24a3 (solute carrier family 24 member 3): enables, IBA; IEA
- slc24a4a (solute carrier family 24 member 4a): enables, IBA; IEA
- slc24a4b (solute carrier family 24 member 4b): enables, IBA; IEA

GO term: calcium, potassium:sodium antiporter activity
Enables the transfer of a solute or solutes from one side of a membrane to the other according to the reaction: Ca2+(in) + K+(in) + Na+(out) = Ca2+(out) + K+(out) + Na+(in).
Identifier: GO:0008273
Parent terms: is a calcium:sodium antiporter activity; is a solute:potassium antiporter activity
